# isolated growth hormone deficiency type IA

Organism: Xenopus tropicalis
Source: Alliance of Genome Resources disease annotations
Evidence codes: IEA electronic annotation

An isolated growth hormone deficiency characterized by autosomal recessive inheritance of severe dwarfism with onset by 6 months of age and variable development of antibodies to growth hormone following exogenous supplementation that has material basis in null mutations in the GH1 gene on chromosome 17q23.3.

Associated genes (1):
- gh2 (growth hormone 2): implicated via orthology, IEA based on GH1 (Hsa)

Identifier: DOID:0060873
Synonyms: ATELEIOTIC DWARFISM; IGHD1A; IGHD IA; ILLIG-type growth hormone deficiency; isolated growth hormone deficiency, autosomal recessive; Isolated growth hormone deficiency, type 1b
Parent terms: is a isolated growth hormone deficiency
